microRNA set: SLC35A5
Species: Homo sapiens
Database: miEAA, NPInter mature

microRNAs (22):
- hsa-miR-148a-3p
- hsa-miR-30e-3p
- hsa-miR-376c-3p
- hsa-miR-9-3p
- hsa-miR-155-3p
- hsa-miR-17-3p
- hsa-miR-580-3p
- hsa-miR-30c-1-3p
- hsa-miR-1197
- hsa-miR-425-3p
- hsa-miR-144-3p
- hsa-miR-376b-3p
- hsa-miR-30d-3p
- hsa-miR-376a-3p
- hsa-miR-30b-3p
- hsa-miR-374a-3p
- hsa-miR-4251
- hsa-miR-1224-3p
- hsa-miR-374b-3p
- hsa-miR-154-3p
- hsa-miR-30a-3p
- hsa-miR-152-3p
